hsa-miR-4665-3p
Homo sapiens, Enrichr library TargetScan microRNA 2017

Set type: predicted targets of a microRNA
Resource: http://www.targetscan.org/

Genes (356):
FAM229B, REPS2, TENT4A, ACOX1, FOXM1, MKRN2, RHBDD1, CKAP4, GIT2, DNAAF6, TMEM234, DLGAP2, FLT4, FOXL2, CDKN1C, IGLON5, LINC02897, MEGF6, PFKFB3, RPP30, TNFSF13, KLHL18, SLC35F1, TNFSF12-TNFSF13, GFAP,
SOX11, PIP4K2A, PGM2L1, CCM2, WASF2, MLXIP, DNAH2, LMOD3, PLCG1, GRAP, METTL26, PIGQ, NELL2, CHL1, ADCYAP1R1, S1PR3, SNX1, FAM110C, PIN1, LRRC75A, IL17RE, IPCEF1, PIP5K1C, MDGA1, EPB41,
OSBP, MASP1, POMT2, GRIP2, ARHGAP39, DMBX1, KLK9, POMGNT1, TNRC6C, B3GNT7, MAVS, HOXD1, HDAC4, QRSL1, DOT1L, ITGA4, FURIN, TRIM67, KANK3, RTN4R, RNF213, TSPOAP1, ZFTA, LRATD1, HIPK2,
SLC8A1, LAMP2, CRABP2, PITPNM2, PALD1, HKDC1, BBS5, RHOU, VAMP1, CCDC43, KCNMA1, XYLT1, GOLM1, IQSEC1, CSNK1G2, POTEA, LMTK2, MAPK3, CELSR3, CPNE7, CRTC1, SS18L1, RBMS3, C5, NECAP1,
TFAP2B, GNPTG, GBP6, ANKS3, CFAP410, KIF21B, ZIC1, LRRC8B, CWC15, ANKRD17, SLC25A47, PGPEP1, NTSR1, UTP11, CACNG8, SOBP, EID2B, PPARA, BTNL9, FOXK2, LRRC58, MAPK14, NRARP, SORBS1, PITX1,
NALF2, HNF1A, CAMTA2, SLC12A5, SKIDA1, VPS26B, ODF2L, LMNB2, PRELP, DYNLL2, TRERF1, ADAMTS16, PRIMA1, TCP10L, FAAP24, HCAR1, SHC2, WDR4, MMP25, CLIP2, SMAD7, UBE2V1, ARL6IP5, ADO, MAPK1IP1L,
AGPAT4, GRB2, ZMAT3, CDK6, ZBED2, TBCCD1, CLYBL, EIF4E3, PRKAR1B, PKNOX1, GPR20, MAP6, UNC5A, MBP, CHD8, DCAF5, PRODH, ZZEF1, TBX15, NIPAL3, LRRC27, SPRY3, ZDHHC8, DNAJB12, REM1,
NFIC, SERAC1, DCAF4L1, PLK3, PXMP4, BDNF, LRRC2, GATA2, IRX2-DT, KIF24, KLC2, TIGD5, GDF7, ZNF75A, COX16, ZNF471, VBP1, CSRNP3, RCAN3, NIPA1, RGMA, C20orf203, AKAP8L, KLK2, PLAG1,
SIPA1L3, JADE2, PPT2, TNRC6B, SFT2D3, THUMPD3, BBS9, SYNJ2BP-COX16, PARVB, NHLRC2, BOK, NFYC, IPO9, DACT2, ABR, SEMA3B, SLC35E2B, PCYT2, ST3GAL2, PDK3, ITGB3, TMT1A, NPTX1, SLC66A1, MLST8,
CD59, SLA2, PTPN14, SUSD5, RFC5, RBM41, AMPD2, MARCHF6, HOXA3, SNTB1, PEDS1-UBE2V1, HOXA10, HTRA1, BICD2, VASH2, BDH1, IGFBP3, ITGB2, SDF4, TMEM106A, TNPO3, CACNB1, CCND2, TTLL10, WDR20,
PKD2, TP53I11, CBARP, HES2, SREBF1, ZNF350, PRDM7, COTL1, WLS, DDX54, CORO1B, FAM78A, CACNG4, TCERG1L, LOXL2, OTULINL, CELF4, SMARCC2, SERINC5, SPON2, DHRS12, LINC01600, KCNA7, SLC12A6, RPL28,
DZIP1, TUBB3, UNC13A, AAGAB, ARHGAP26, BRSK2, ELOVL2, AJAP1, MTA1, NHS, MKNK2, NR2E3, MUC20, SMOC2, NT5DC3, SH2B1, CRLF1, SORCS2, ATXN3, RGS19, HES5, ATP8A2, KCNQ2, STON1, BCAT1,
PRDM16, SHB, TENT4B, C14orf180, NRGN, CASZ1, ADGRB1, CBLN1, TIMM22, FAM241A, TPM3, DPY19L3, TP73, ADM2, VGLL2, GRM1, OAS2, TANGO2, ZNF134, SPATA31C2, PPP1R9A, C8orf82, PLXNA1, NCLN, TOP2A,
LARGE1, CTSV, GRAMD4, COMT, GPM6B, EFNA2, SLC35D4, UNC79, CLUH, PRPF8, IRAK2, SPECC1L, ADGRF4, NFIX, EDF1, PAX2, SLC7A5, ZNF701, ASPNAT, PARP10, RBM15B, SCARB1, ZNF197, GSE1, MBD4,
SRD5A2, C1orf56, CDH5, OCIAD1, MTMR14, YIPF6
